# hemopoiesis

Organism: Homo sapiens
Source: Harmonizome dataset GO Biological Process Annotations 2025
Set type: biological process
Association: gene-biological process associations from curated gene annotations
Measurement: association by literature curation

The process whose specific outcome is the progression of the myeloid and lymphoid derived organ/tissue systems of the blood and other parts of the body over time, from formation to the mature structure. The site of hemopoiesis is variable during development, but occurs primarily in bone marrow or kidney in many adult vertebrates. (Gene Ontology, GO_0030097)

Genes (102):
KITLG L3MBTL1 PGM3 TPO POFUT3 ASH2L TEK RUNX1 TAL1 OGT TGFBR2 IL7R SNRK SFRP1 FLCN LYN MKNK2 KLF3 SFRP2 RUNX2 IL3 KIRREL3 RRAS CEBPB MELK
RTKN2 ZFP36L2 YTHDF2 ZBTB16 RUNX3 PLD4 FSTL3 KAT6A TGFB1 KDR NCOA6 ATF4 GLRX5 LYL1 TP53 FLT3LG MYB BMP4 MIXL1 FGFR2 CD34 MEIS1 JAG1 FST WNT2B
TMEM190 WNT5A CEBPE TIRAP MECOM PINK1 CEBPA LCK SBDS TGFBR3 PLEK PDGFB DLL1 TET2 ARMC6 ETV6 PTPRC COMMD3-BMI1 PRRC2C YJEFN3 ZFPM1 MFAP5 KIT NKX2-5 PRKX
RASGRP4 WNT10B EVI2B PRDX3 ZNF160 TOX TNFRSF13B FLT3 INHBA IFI16 ANG TGFB2 CD164 SH2B3 IL10 KAT8 KMT2A CDK13 MEIS3 AHSP NOTCH2 CSF1R CSF2 ARIH2 HIPK1
NOTCH4 PBXIP1

Link: http://amigo.geneontology.org/amigo/term/GO:0030097
